# laminin-511 trimer

Organism: Mus musculus
Source: Gene Ontology annotations
Aspect: cellular component
Evidence codes: IEA electronic annotation; IPI physical interaction; ISO sequence orthology; ISS sequence or structural similarity; TAS traceable author statement

A laminin complex composed of alpha5, beta1 and gamma1 polypeptide chains.

Genes annotated directly (3):
- Lama5 (laminin, alpha 5): part of, TAS PMID:21421915; IPI with PR:P02468 PMID:9299121; IPI with Lamb1 PMID:9299121; IEA; 1 more
- Lamb1 (laminin B1): part of, TAS PMID:21421915; IPI with PR:P02468 PMID:9299121; IPI with Lama5 PMID:9299121; ISS; 2 more
- Lamc1 (laminin, gamma 1): part of, TAS PMID:21421915; IPI with Lamb1 PMID:9299121; IPI with Lama5 PMID:9299121; IEA; 1 more

Identifier: GO:0043259
Synonyms: laminin-10 complex; laminin-511 complex
Parent terms: is a laminin trimer
